tRNA-specific adenosine-34 deaminase activity
Drosophila melanogaster, Gene Ontology annotations

Catalysis of the reaction: adenosine34 in tRNA + H2O + H+ = inosine34 in tRNA + NH4+.

Identifier: GO:0052717
Synonyms: tRNA(Ala)-A34 deaminase activity
Parent terms: is a tRNA-specific adenosine deaminase activity
Aspect: molecular function
Evidence codes: IBA biological aspect of ancestor; ISS sequence or structural similarity

Genes annotated directly (1):
- CG5292 (uncharacterized protein): enables, IBA

Shown not to apply (1):
- CG10927 (uncharacterized protein): enables, ISS
